Organism: Homo sapiens
Source: miEAA, GO Annotations indirect mature

microRNAs (134):
- hsa-miR-3928-5p
- hsa-miR-3926
- hsa-miR-4717-5p
- hsa-miR-30d-3p
- hsa-miR-3160-5p
- hsa-miR-4659a-3p
- hsa-miR-6818-5p
- hsa-miR-30e-3p
- hsa-miR-1257
- hsa-miR-512-5p
- hsa-miR-6506-5p
- hsa-miR-5007-5p
- hsa-miR-186-3p
- hsa-miR-1236-3p
- hsa-miR-129-5p
- hsa-miR-367-5p
- hsa-miR-4693-3p
- hsa-miR-6867-5p
- hsa-miR-1267
- hsa-miR-128-3p
- hsa-miR-3667-3p
- hsa-miR-6515-3p
- hsa-miR-4684-5p
- hsa-miR-2467-3p
- hsa-miR-6864-3p
- hsa-miR-5692a
- hsa-miR-4430
- hsa-miR-548s
- hsa-miR-6516-5p
- hsa-miR-4514
- hsa-miR-4768-5p
- hsa-miR-539-5p
- hsa-miR-455-3p
- hsa-miR-1827
- hsa-miR-1256
- hsa-miR-650
- hsa-miR-127-5p
- hsa-miR-6086
- hsa-miR-6885-3p
- hsa-miR-6832-3p
- hsa-miR-4257
- hsa-miR-4639-3p
- hsa-miR-6511a-5p
- hsa-miR-6823-3p
- hsa-miR-8055
- hsa-miR-4695-5p
- hsa-miR-216b-3p
- hsa-miR-611
- hsa-miR-5588-5p
- hsa-miR-4474-3p
- hsa-miR-6794-3p
- hsa-miR-3190-5p
- hsa-miR-500a-3p
- hsa-miR-548m
- hsa-miR-143-3p
- hsa-miR-100-3p
- hsa-miR-744-3p
- hsa-miR-193a-3p
- hsa-miR-892b
- hsa-miR-8083
- hsa-miR-485-3p
- hsa-miR-4797-5p
- hsa-miR-6804-3p
- hsa-miR-4753-3p
- hsa-miR-6833-3p
- hsa-miR-375-3p
- hsa-miR-6501-5p
- hsa-miR-223-5p
- hsa-miR-17-5p
- hsa-miR-539-3p
- hsa-miR-3612
- hsa-miR-4282
- hsa-miR-3652
- hsa-miR-147a
- hsa-miR-1304-3p
- hsa-miR-6088
- hsa-miR-548c-3p
- hsa-miR-3672
- hsa-miR-193b-3p
- hsa-miR-514b-5p
- hsa-miR-6844
- hsa-miR-4720-5p
- hsa-miR-6787-3p
- hsa-miR-3675-3p
- hsa-miR-619-5p
- hsa-miR-3166
- hsa-miR-4770
- hsa-miR-4661-5p
- hsa-miR-335-5p
- hsa-miR-377-5p
- hsa-miR-150-5p
- hsa-miR-580-3p
- hsa-miR-1180-5p
- hsa-miR-345-5p
- hsa-miR-8485
- hsa-miR-1303
- hsa-miR-4311
- hsa-miR-574-5p
- hsa-miR-6793-3p
- hsa-miR-3664-5p
- hsa-miR-4524a-3p
- hsa-miR-622
- hsa-miR-6792-5p
- hsa-miR-7114-3p
- hsa-miR-7108-3p
- hsa-miR-4692
- hsa-miR-5010-3p
- hsa-miR-1305
- hsa-miR-4659b-3p
- hsa-miR-1207-3p
- hsa-miR-1229-3p
- hsa-miR-6840-3p
- hsa-miR-4756-3p
- hsa-miR-513c-5p
- hsa-miR-4799-3p
- hsa-miR-4423-5p
- hsa-miR-1910-3p
- hsa-miR-30a-3p
- hsa-miR-124-3p
- hsa-miR-4762-3p
- hsa-miR-6734-3p
- hsa-miR-6806-3p
- hsa-miR-663b
- hsa-miR-5089-5p
- hsa-miR-6809-3p
- hsa-miR-4662a-5p
- hsa-miR-3131
- hsa-miR-6800-3p
- hsa-miR-1-5p
- hsa-miR-665
- hsa-miR-335-3p
- hsa-miR-603
- hsa-miR-4750-3p
- hsa-miR-4256

microRNA set: N-acylphosphatidylethanolamine metabolic process (GO:0070292)
